Organism: Homo sapiens
Source: miEAA, miRTarBase mature

microRNAs (111):
- hsa-let-7b-5p
- hsa-miR-1184
- hsa-miR-122-5p
- hsa-miR-1227-3p
- hsa-miR-1236-3p
- hsa-miR-1237-3p
- hsa-miR-1267
- hsa-miR-1273h-5p
- hsa-miR-129-5p
- hsa-miR-1296-3p
- hsa-miR-1304-3p
- hsa-miR-133a-3p
- hsa-miR-143-5p
- hsa-miR-149-3p
- hsa-miR-149-5p
- hsa-miR-1538
- hsa-miR-1827
- hsa-miR-183-3p
- hsa-miR-1910-3p
- hsa-miR-202-5p
- hsa-miR-22-3p
- hsa-miR-2467-3p
- hsa-miR-2681-5p
- hsa-miR-3064-5p
- hsa-miR-30b-3p
- hsa-miR-3135b
- hsa-miR-3192-5p
- hsa-miR-337-3p
- hsa-miR-3529-3p
- hsa-miR-3612
- hsa-miR-3652
- hsa-miR-367-5p
- hsa-miR-3672
- hsa-miR-3689a-3p
- hsa-miR-3689b-3p
- hsa-miR-3689c
- hsa-miR-377-3p
- hsa-miR-377-5p
- hsa-miR-3922-5p
- hsa-miR-4252
- hsa-miR-4257
- hsa-miR-4281
- hsa-miR-4307
- hsa-miR-4418
- hsa-miR-4423-5p
- hsa-miR-4430
- hsa-miR-4452
- hsa-miR-4468
- hsa-miR-4481
- hsa-miR-4482-3p
- hsa-miR-4505
- hsa-miR-4524a-3p
- hsa-miR-455-3p
- hsa-miR-4705
- hsa-miR-4728-5p
- hsa-miR-4745-3p
- hsa-miR-4745-5p
- hsa-miR-4747-3p
- hsa-miR-4756-3p
- hsa-miR-4772-3p
- hsa-miR-4794
- hsa-miR-4797-5p
- hsa-miR-490-3p
- hsa-miR-5007-5p
- hsa-miR-500a-3p
- hsa-miR-501-3p
- hsa-miR-502-3p
- hsa-miR-504-3p
- hsa-miR-509-3-5p
- hsa-miR-509-5p
- hsa-miR-510-5p
- hsa-miR-512-5p
- hsa-miR-5186
- hsa-miR-550b-2-5p
- hsa-miR-5690
- hsa-miR-5693
- hsa-miR-5698
- hsa-miR-5787
- hsa-miR-6086
- hsa-miR-624-3p
- hsa-miR-6499-3p
- hsa-miR-650
- hsa-miR-6501-5p
- hsa-miR-6504-5p
- hsa-miR-6511a-5p
- hsa-miR-6515-3p
- hsa-miR-6516-5p
- hsa-miR-664a-5p
- hsa-miR-6742-5p
- hsa-miR-6758-3p
- hsa-miR-6779-5p
- hsa-miR-6780a-5p
- hsa-miR-6785-5p
- hsa-miR-6799-5p
- hsa-miR-6804-3p
- hsa-miR-6842-3p
- hsa-miR-6864-3p
- hsa-miR-6881-5p
- hsa-miR-6883-5p
- hsa-miR-6890-3p
- hsa-miR-7106-5p
- hsa-miR-7156-3p
- hsa-miR-744-3p
- hsa-miR-7851-3p
- hsa-miR-7977
- hsa-miR-8055
- hsa-miR-8485
- hsa-miR-891a-3p
- hsa-miR-891b
- hsa-miR-93-5p
- hsa-miR-942-5p

microRNA set: IBA57
